Organism: Homo sapiens
Source: MSigDB 2026.2.Hs, BioCarta pathways

Members (15):
- C1QA (complement C1q A chain)
- C1QB (complement C1q B chain)
- C1QC (complement C1q C chain)
- C1R (complement C1r)
- C1S (complement C1s)
- C2 (complement C2)
- C3 (complement C3)
- C4A (complement C4A (Chido/Rodgers blood group))
- C4B (complement C4B (Chido/Rodgers blood group))
- C4B_2 (complement component 4B (Chido/Rodgers blood group), copy 2)
- C5 (complement C5)
- C6 (complement C6)
- C7 (complement C7)
- C8A (complement C8 alpha chain)
- C9 (complement C9)

Set: BIOCARTA_CLASSIC_PATHWAY
Classical Complement Pathway. The complement system is part of the defense against invading cells and is composed of about twenty different proteins found in the plasma. When activated, complement proteins form a pathway of proteolytic reactions that culminates in the lysis of foreign cells. The complement system also stimulates phagocytosis of foreign cells and an inflammatory response. There are two different complement systems, the classical complement pathway initiated by antibody complexes on the cell surface, and an alternative complement pathway that is initiated without antibodies. The complement system proteins are named with a capital C followed by a number. A small letter after the number indicates that the protein is a smaller protein resulting from the cleavage of a larger precursor by a protease. In the classical pathway, the first step is the initiation of the pathway triggered by recognition by complement factor C1 of antigen-antibody complexes on the cell surface. When C1 complex interacts with aggregates of IgG with antigen on a cell's surface, two C1-associated proteases, C1r and C1s, are activated. Other factors like lipopolysaccharide also activate C1s. Once C1s is activated, it cleaves C4 to form C4b that then binds to the cell membrane of the cell being attacked. The proteolytic complement cascade is then amplified on the cell membrane through sequential cleavage of complement factors and recruitment of new factors until a cell surface complex containing C5b, C6, C7, and C8 is formed. The addition of a multiple C9 proteins creates the membrane attack complex results in a large pore that spans the membrane of the cell being attacked, allowing ions to flow freely between the cellular interior and exterior. Ions flow out, but large molecules stay in, causing water to flood into the cell and ultimately burst the cell from osmotic pressure.
